# Macrophagic myofasciitis

Organism: Homo sapiens
Source: Enrichr library Rare Diseases AutoRIF ARCHS4 Predictions
Set type: genes associated with a disease
Resource: https://amp.pharm.mssm.edu/geneshot/

Genes (200):
HCLS1, CXCL16, SECTM1, SQOR, PARP10, IFNGR2, NOD2, RAPGEF1, PARP12, CREG1, LHFPL2, MS4A7, CD68, C1QA, STX11, ADAP2, NFKBIE, ELF4, FLVCR2, STXBP2, KCNK13, RNASE1, ACP5, IL10RA, SLAMF8,
ITGAX, MMP9, HCK, CYP27A1, CYTH4, CCRL2, CD163, FURIN, LILRB5, STAB1, CEBPB, LAPTM5, TMBIM1, CD84, ABCD1, TOM1, GM2A, TPP1, GAA, SLC43A2, NPC2, PSAP, CYBA, CH507-9B2.1, CTSL,
PIK3AP1, THEMIS2, CD86, CD53, ARHGAP31, CTSZ, ICAM1, RELB, CTSH, C1QC, TNFSF13, EHD1, IL1RN, RNF19B, CHMP4B, OGFR, TYROBP, PTAFR, LITAF, RASSF4, SLC7A7, UNC93B1, GMIP, LILRB2, LACTB,
LGMN, RHOG, RAB20, TRAF1, HEXB, TREM2, FERMT3, C5AR1, FCER1G, MOB3C, SBNO2, MYO9B, ADORA2A, SLC15A3, NCF2, FCGR2B, CD40, EHBP1L1, METRNL, SIRPA, TGFB1, PPM1M, GPR84, TRIM25, APOBR,
MGAT1, TAP1, FPR3, TYMP, LILRB3, PFKFB3, PLA2G7, EMILIN2, SPHK1, SIGLEC9, GBP2, NFKB1, TICAM1, CTSS, NFKB2, ZC3H12A, SLCO2B1, SIGLEC1, MAPKAPK2, PIK3R5, OSCAR, EFHD2, C3AR1, MAN2B1, CD4,
VAV1, MMP19, CHST11, LGALS9, PIM3, FOLR2, ARAP1, CSF1R, NINJ1, PLEKHO2, NPL, LILRB4, FUCA1, TCIRG1, ITGAM, ACP2, NCKAP1L, TNFRSF1B, SLC49A3, LILRB1, RAB7B, HLA-A, HK3, PRKCD, CD14,
GNAI2, PPP1R18, TLR2, IRF5, PLEKHO1, KCNQ1, CTSB, CD274, VASP, TNIP1, AOAH, SLC2A6, LYN, TMEM127, AMPD3, BCL3, PILRA, WDR81, SPI1, MSC, ADA2, VSIG4, CYBB, TNFRSF14, ANXA11,
RPS6KA1, NR1H3, CTSD, HLA-DRB1, FTL, ARRB2, CCR5, CYTH1, LAMP1, AP5B1, SH3BP1, SRC, CCR1, CMKLR1, TNFAIP2, FCGRT, PLAUR, TBXAS1, DHX58, IFI30, CAPG, GRN, GRINA, LAP3, PLEKHM2
